# cholesterol embolism

Organism: Rattus norvegicus
Source: Rat Genome Database disease ontology annotations
Evidence codes: ISO sequence orthology

A vascular disease that is characterized by blood vessel obstruction resulting from the release of cholesterol from the inside of blood vessels along the bloodstream.

Genes annotated directly (2):
- Plau (plasminogen activator, urokinase): ISO from CTD PMID:16773802
- Plat (plasminogen activator, tissue type): ISO from CTD PMID:7939511

Identifier: DOID:1461
Synonyms: atheroembolism; cholesterol crystal embolism; cholesterol embolisms; purple toe syndrome; trash foot; warfarin blue toe syndrome
Parent terms: is a vascular disease; is a Fat Embolism
